Organism: Homo sapiens
Source: ChEA3 tissue library, skin
Content: genes co-expressed with the factor in samples of this tissue

Co-expressed genes (299):
HOXB6, HOXB3, HOXB5, HOXB2, HOXB8, PCDHB17P, OR51B5, RP11-702C7.1, FOXR2, PCDHB6, CYCSP6, VENTXP3, SLC25A24P2, QRFPR, RP11-218E15.1, MS4A13, PCDHA7, CT45A5, PES1P1, E2F6P3, NKX6-1, HOXB7, AC087499.5, DUXAP9, RP11-299H22.3,
NAA11, MELTF, OR8G5, PHB2, TBX10, OR51B2, PMPCAP1, MED15P1, PCDHA3, PCDHB7, HEATR1, RP11-262H14.5, OR8G3, OR51B8P, SOHLH2, MYH13, PCDHA8, CENPIP1, AC015922.5, MCIDAS, NCAPD3, AC009336.19, LA16C-60H5.7, ANKRD30A, OR51B3P,
NTN3, TPTE, CTD-2134P3.2, TMPRSS5, TBX20, OR51I1, CTD-2269E23.3, NBPF5P, RP11-415I12.2, AC073091.2, NBPF6, WI2-88277B6.1, SAGE1, OR51I2, OR52D1, RP11-335E8.1, OR8D1, SLC16A6P1, OR8G1, RP11-167P23.4, MGAT2P2, MED15P7, MYH4, AVPR2, ATP13A1,
AP000705.6, DSCR4, PRKDC, RP11-601H16.1, OR10D3, SRSF1P1, NF1P6, PCDHA2, AKAP8P1, SUCLA2P2, TP53TG5, GS1-600G8.4, FAM186B, BAGE2, AL589743.1, RP11-536C10.10, HOXD4, RP11-467M13.3, OR51AB1P, OR8D2, DDX12P, RP11-42L13.3, CTD-2269E23.2, RP11-347H15.5, ATXN3L,
RP11-697E23.1, CT45A3, HOXC6, NFYAP1, MAGEA2, SLC26A1, OR8G2P, EIF3FP1, OR8Q1P, SF3B3, SYTL5, OR51M1, RP11-419C19.3, OR51B6, C20orf204, OR8X1P, MYH1, LHX1, MAGEA11, HOXC5, MAGEA4, ARL14EPL, AC000374.1, RP11-419C19.1, RP13-492C18.2,
OR51Q1, AC104389.31, OR6L2P, PRKCSH, CCDC144NL, MAGEA3, DNM1, SLC26A2, POTEG, HAPLN1, MZF1, MEOX2, INPPL1, EYA4, PDCD11, PCDHA6, ALK, OR8B2, NF1P8, RP11-275A14.1, GLI4, SOX5, PPFIBP1, AC136616.1, TUFMP1,
ACTBL2, OR8B10P, OR8B8, GOLGA2P11, MTAP, WWTR1, OR51J1, IL13RA2, TICRR, RPP40P1, SPATA31C2, TOP3A, RYR2, AC009310.1, HOMER2P1, OR8C1P, COL9A3, CHD4, MAGEA2B, OR8B6P, RP11-536C10.26, RP11-498E11.2, CTB-60B18.10, CT45A1, OR8B4,
DUXAP8, PLXNB3, YJEFN3, RP11-22B23.1, ASXL1, DDX11, RP11-313M3.1, RP3-406C18.2, POTEE, DHX9, RP4-740C4.5, B4GALNT1, HERC2P2, POTEI, MGAT2P1, SLC25A24P1, RAC1P9, CH17-140K24.5, RP11-1415C14.3, PHF2P2, RASSF8, TUBB8P1, RPL32P14, GATA4, WWP2,
GGT7, BMS1P22, OR51A10P, INTS3, SMG5, GRAMD4P2, RP11-345K9.3, AC012512.1, SLITRK5, ITGB3, MMP16, SUGP2, SLC6A10P, IQGAP3, FAM27E3, POLQ, HOXC4, EPHA3, COL19A1, EXO1, RP11-146E13.5, RAVER1, SALL4P1, MAGEA12, DMRTA1,
BMS1P13, GALNT2, AACSP1, AL050303.11, VENTXP5, LTBP3, PRSS33, GTF2IP13, ARFGAP1, LA16C-3G11.7, CD70, OGT, CT45A6, OR8A2P, TNPO2, USP19, MAGEA6, SLC5A3, CLPSL1, MC4R, XPO1, GRAMD1B, HBE1, U2AF2, CERS1,
HOXC8, RP11-56M3.1, BICD1, IGKV1OR-3, NCAM2, GSC, HNRNPA2B1, ZNF697, RP11-341D18.5, CSAG4, DPY19L1, CSAG1, FANCI, OR51K1P, TOPBP1, WDR27, FAR2P4, WDR6, RNF40, NBPF4, AL356585.1, AL356585.2, RP11-655G22.2, ADAM22, SLC25A15P4,
RP11-366M4.14, NCAPD2, AC104073.1, INTS4, AC104057.1, SORCS1, PRPF19, DHX30, PDPR, CSAG2, PIP5K1A, DHX34, OR8B9P, URB1, CSPG4, RP11-288C17.1, HSPA8, CTD-2287O16.3, INO80E, SLC43A3, INTS1, ZNF324, HERC2P10, KCNV2

Transcription factor: HOXB4 (homeobox B4)
